Organism: Homo sapiens
Source: singleCellBase
Tissue: NA

Markers, PMID 31348891 (40):
SMOC2 CLDN3 TMSB10 PPP1R1B KRT18 NUPR1 EPHB3 NR0B2 CDCA7 NRXN2 RPL10A GPX2 GAS5 SNHG29 LGR5 COX5A CD9 LEFTY1 CAPN6 RPS2 CYP4X1 OXGR1 RP11-84C10.4 FMN2 ASCL2
RPS7 MARCKSL1 CYP2W1 PIGR TERT EPCAM CPXM2 RPL3 TSPAN8 RGMB PTPR STUM PRDX5 RPL37A RPL36A

Cell type: Stem cells, NA
Papers: Intra-and Inter-cellular Rewiring of Human Colon during Uicerative Colitis
